Organism: Homo sapiens
Source: DisGeNET, all sources
Class: Acquired Abnormality

Score below 0.1, mostly text-mined (92):
- GSTM1 (glutathione S-transferase mu 1)
- XRCC1 (X-ray repair cross complementing 1)
- EPHA2 (EPH receptor A2)
- HSF4 (heat shock transcription factor 4)
- OGG1 (8-oxoguanine DNA glycosylase)
- HPGDS (hematopoietic prostaglandin D synthase)
- GSTT1 (glutathione S-transferase theta 1)
- GJA8 (gap junction protein alpha 8)
- GSTM2 (glutathione S-transferase mu 2)
- SLC16A12 (solute carrier family 16 member 12)
- CRYAA (crystallin alpha A)
- CRYAB (crystallin alpha B)
- ERCC2 (ERCC excision repair 2, TFIIH core complex helicase subunit)
- GJA3 (gap junction protein alpha 3)
- KLC1 (kinesin light chain 1)
- SOD1 (superoxide dismutase 1)
- SIRT1 (sirtuin 1)
- SLCO6A1 (solute carrier organic anion transporter family member 6A1)
- GSTK1 (glutathione S-transferase kappa 1)
- APEX1 (apurinic/apyrimidinic endodeoxyribonuclease 1)
- CRYGD (crystallin gamma D)
- FTL (ferritin light chain)
- G6PD (glucose-6-phosphate dehydrogenase)
- GABPA (GA binding protein transcription factor subunit alpha)
- GALK1 (galactokinase 1)
- GSTM3 (glutathione S-transferase mu 3)
- MTHFR (methylenetetrahydrofolate reductase)
- NFE2L2 (NFE2 like bZIP transcription factor 2)
- XPC (XPC complex subunit, DNA damage recognition and repair factor)
- KL (klotho)
- MIR211 (microRNA 211)
- NAT2 (N-acetyltransferase 2)
- PARP1 (poly(ADP-ribose) polymerase 1)
- APOE (apolipoprotein E)
- AQP1 (aquaporin 1 (Colton blood group))
- ATF4 (activating transcription factor 4)
- BCL2L2 (BCL2 like 2)
- BDNF (brain derived neurotrophic factor)
- BFSP1 (beaded filament structural protein 1)
- C3 (complement C3)
- CASP3 (caspase 3)
- CAT (catalase)
- CD14 (CD14 molecule)
- CD19 (CD19 molecule)
- CNTF (ciliary neurotrophic factor)
- COL11A2 (collagen type XI alpha 2 chain)
- CRYBB2 (crystallin beta B2)
- EFNA5 (ephrin A5)
- EPHA1 (EPH receptor A1)
- ERCC1 (ERCC excision repair 1, endonuclease non-catalytic subunit)
- ERN1 (endoplasmic reticulum to nucleus signaling 1)
- GPX1 (glutathione peroxidase 1)
- GPX4 (glutathione peroxidase 4)
- GSTP1 (glutathione S-transferase pi 1)
- HIF1A (hypoxia inducible factor 1 subunit alpha)
- HSPA1B (heat shock protein family A (Hsp70) member 1B)
- HSPA4 (heat shock protein family A (Hsp70) member 4)
- IL2 (interleukin 2)
- IDO1 (indoleamine 2,3-dioxygenase 1)
- LIM2 (lens intrinsic membrane protein 2)
- LMNA (lamin A/C)
- LOXL1 (lysyl oxidase like 1)
- LSS (lanosterol synthase)
- SERPINF1 (serpin family F member 1)
- SOD3 (superoxide dismutase 3)
- TP53 (tumor protein p53)
- TXNRD1 (thioredoxin reductase 1)
- EZR (ezrin)
- WRN (WRN RecQ like helicase)
- GSTO1 (glutathione S-transferase omega 1)
- PRDX6 (peroxiredoxin 6)
- KEAP1 (kelch like ECH associated protein 1)
- TXNRD2 (thioredoxin reductase 2)
- ATF6 (activating transcription factor 6)
- TDRD7 (tudor domain containing 7)
- IL37 (interleukin 37)
- TUG1 (taurine up-regulated 1)
- ZNF350 (zinc finger protein 350)
- MAP1LC3B (microtubule associated protein 1 light chain 3 beta)
- MINDY4 (MINDY lysine 48 deubiquitinase 4)
- IL38 (interleukin 38)
- TP53INP1 (tumor protein p53 inducible nuclear protein 1)
- PLCD3 (phospholipase C delta 3)
- GSTO2 (glutathione S-transferase omega 2)
- NEIL2 (nei like DNA glycosylase 2)
- MIRLET7B (microRNA let-7b)
- MIR15A (microRNA 15a)
- MIR133B (microRNA 133b)
- MIR326 (microRNA 326)
- MIR421 (microRNA 421)
- MIR3912 (microRNA 3912)
- LOC102724652 (crystallin alpha A2)

Disease: Age-related cataract
UMLS: C0036646
